Bladder_Aaboe05_86genes
Homo sapiens, GeneSigDB

Supplementary table 2. Candidate informative genes that distinguish high grade Ta tumors from PUNLMP/low grade Ta tumors. # Fold change (median high grade/median PUNLMP/low grade)

Tissue: Bladder
Study organism: Human
Platform: affy_U133A
Source paper: PMID 16265353, SuppTable21

Genes (74):
- ADA2 (adenosine deaminase 2)
- AHCY (adenosylhomocysteinase)
- AKR1A1 (aldo-keto reductase family 1 member A1)
- BRD2 (bromodomain containing 2)
- CCT2 (chaperonin containing TCP1 subunit 2)
- CCT8 (chaperonin containing TCP1 subunit 8)
- CDK4 (cyclin dependent kinase 4)
- CLDN4 (claudin 4)
- CNPY2 (canopy FGF signaling regulator 2)
- CSE1L (chromosome segregation 1 like)
- DBI (diazepam binding inhibitor, acyl-CoA binding protein)
- DNAH3 (dynein axonemal heavy chain 3)
- ERBB3 (erb-b2 receptor tyrosine kinase 3)
- FABP4 (fatty acid binding protein 4)
- FDFT1 (farnesyl-diphosphate farnesyltransferase 1)
- GNAI2 (G protein subunit alpha i2)
- GNL3 (G protein nucleolar 3)
- GPI (glucose-6-phosphate isomerase)
- H2AX (H2A.X variant histone)
- H2AZ1 (H2A.Z variant histone 1)
- HMGB2 (high mobility group box 2)
- HMGN2 (high mobility group nucleosomal binding domain 2)
- HNRNPAB (heterogeneous nuclear ribonucleoprotein A/B)
- HNRNPR (heterogeneous nuclear ribonucleoprotein R)
- HYPK (huntingtin interacting protein K)
- IARS1 (isoleucyl-tRNA synthetase 1)
- ILF2 (interleukin enhancer binding factor 2)
- JPT2 (Jupiter microtubule associated homolog 2)
- JUND (JunD proto-oncogene, AP-1 transcription factor subunit)
- KPNA2 (karyopherin subunit alpha 2)
- KPNB1 (karyopherin subunit beta 1)
- KRT13 (keratin 13)
- MAPRE1 (microtubule associated protein RP/EB family member 1)
- MCM3 (minichromosome maintenance complex component 3)
- MCM5 (minichromosome maintenance complex component 5)
- MDH1 (malate dehydrogenase 1)
- MIR7-1 (microRNA 7-1)
- MRPL15 (mitochondrial ribosomal protein L15)
- MRPL3 (mitochondrial ribosomal protein L3)
- NOP10 (NOP10 ribonucleoprotein)
- OPHN1 (oligophrenin 1)
- P4HB (prolyl 4-hydroxylase subunit beta)
- PAICS (phosphoribosylaminoimidazole carboxylase and phosphoribosylaminoimidazolesuccinocarboxamide synthase)
- PCNA (proliferating cell nuclear antigen)
- PLPP1 (phospholipid phosphatase 1)
- POMP (proteasome maturation protein)
- PRDX1 (peroxiredoxin 1)
- PRPF40A (pre-mRNA processing factor 40A)
- PSMA6 (proteasome 20S subunit alpha 6)
- PSMB7 (proteasome 20S subunit beta 7)
- PTGES3 (prostaglandin E synthase 3)
- RBM47 (RNA binding motif protein 47)
- RHOQ (ras homolog family member Q)
- RHOQP2 (ras homolog family member Q pseudogene 2)
- RIPOR1 (RHO family interacting cell polarization regulator 1)
- S100A2 (S100 calcium binding protein A2)
- SNRPB (small nuclear ribonucleoprotein polypeptides B and B1)
- SSH3 (slingshot protein phosphatase 3)
- STARD7 (StAR related lipid transfer domain containing 7)
- TAGLN2 (transgelin 2)
- TFRC (transferrin receptor)
- TMEM97 (transmembrane protein 97)
- TUBA1A (tubulin alpha 1a)
- TUBA1B (tubulin alpha 1b)
- TUBB4A (tubulin beta 4A class IVa)
- TUBB4B (tubulin beta 4B class IVb)
- TYMS (thymidylate synthetase)
- VDAC3 (voltage dependent anion channel 3)
- XPO1 (exportin 1)
- YWHAQ (tyrosine 3-monooxygenase/tryptophan 5-monooxygenase activation protein theta)
- YWHAZ (tyrosine 3-monooxygenase/tryptophan 5-monooxygenase activation protein zeta)
- ZC3H15 (zinc finger CCCH-type containing 15)
- ZNF395 (zinc finger protein 395)
- ZNF706 (zinc finger protein 706)
